microRNA set: integrin alpha3-beta1 complex (GO:0034667)
Species: Rattus norvegicus
Database: miEAA, GO Annotations indirect mature

microRNAs (2):
rno-miR-124-3p rno-miR-29b-3p
